Organism: Homo sapiens
Source: ChEA3 tissue library, liver
Content: genes co-expressed with the factor in samples of this tissue

Co-expressed genes (300):
HOXC6, HOXC8, CHD3, ADARB1, TANC2, HOXC10, NBL1, SPIN1, LDLRAD3, HOXC9, HOXC5, PHF21A, GPR173, IQGAP1, CYTH3, PLP2, SERTAD4, EN1, ZNF532, HOXC11, CACNB1, PACS1, ATN1, CSNK1E, IRX5,
KLF17, SWAP70, ESYT2, SYDE1, CAPRIN1, DTX3, RPLP0, RNF182, THBS2, IGF1R, HOMER3, DLX4, RPL6, OLFML2A, CUX1, NETO2, RASSF8, FOXN1, FBXO32, DHX40, ZBTB4, TWIST1, HOXB13, FGD1, PPFIA4,
GFPT2, OSMR, RNF145, MYO1E, WASF2, RIMKLB, RALA, SLC38A1, NKD2, PLXND1, RPL12, NOTCH3, CRTC3, SH3PXD2B, CELSR2, TULP3, IPO9, ABR, MTCL2, MN1, CCN4, GTF2IRD1, SPINK5, BHLHE41, CIZ1,
ANKLE2, PRDM4, GAS1, YEATS2, TRIM36, JHY, PMEPA1, ADAMTS2, MNMIP1, QSER1, PHF21B, NUAK1, MYO10, C20orf141, MEIS3, FTSJ1, KRT80, ANTXR1, IPO7, SLC4A7, NFATC4, RBMS2, EFCAB7, HNRNPUL1, CBL,
HDAC7, EEF1G, AP2B1, MFSD12, PRR5L, BEGAIN, EEF2, DMWD, VSIG8, PPFIBP1, SET, PYGO1, MECP2, GJC1, NCS1, FOXL2, SYN2, LIMA1, GPC4, GTF3C4, ABL1, PPP1R14C, PIP5K1A, FOLR1, SPMAP2,
ELF4, MPP2, TEAD2, SSRP1, KCTD10, FMNL3, KIAA1549, HCN2, NOTCH2, WDR86, PTPDC1, DLG3, CRTAP, ZNF860, YWHAE, AHRR, UBE2Z, CLSTN1, SHOX2, PABPC1, IMPDH1, WNT10B, HMG20B, DGKH, PDE4A,
LPCAT1, CTC-295J13.3, COL7A1, TMEM132A, SULF1, UAP1L1, FBN2, TMEM119, EEF1A2, CHRM4, ZNF496, RPL26, YBX3, UBXN7, AC016717.1, CAMSAP2, HMX3, KCNJ18, CCN5, SLC16A6, PRKD3, CA12, COLGALT1, PRRX1, LLNLR-271C9.1,
CFAP96, TRIP13, TCTN2, PLCB3, PTPN14, PHF20, EIF4B, VLDLR, CACNB3, HUWE1, CFAP36, OR2Z1, KDM1A, PABPC4, ANKRD13B, RIBC2, NYAP2, IQSEC2, METRNL, CCDC74B, PTPN1, VGLL4, PPP1R18, PCDHGB1, UBE2I,
XYLT1, MYO1C, RARG, TRIP10, SLC39A6, SLAMF8, KHDRBS1, HMGXB4, ADCY3, KIAA0753, NUP160, TGFB1, PASD1, RHOQ, SPATS2, PFKM, PAM, E2F7, RPSA, SFXN3, KIRREL1, NHS, RRM1, ANLN, MAML2,
ITPR1, TIMP4, KPNB1, CTDNEP1, SMC1A, SCRN1, CEP55, PRR12, TEX36, MLF1, NCAPD2, ZNF827, KRT34, FOXE1, EXOC4, NIBAN2, HNRNPA1P38, HIVEP3, CALHM3, A4GALT, SH3GL2, POLR3D, SNRNP200, SPINK13, CD109,
OR51B4, RBBP7, RPL7A, ANKIB1, COL4A2, IGFBP5, BACE2, ADAM12, BZW2, RPL27A, DDIT4, TIMP3, DNAH10, NCOR2, FGD6, ART1, YWHAQ, CBX1, PRRC2B, TRERF1, DCN, PSORS1C1, DROSHA, KIF26A, ICE1,
LRRC49, TGFBI, PPP1R13L, ADPRHL1, FBXO41, SLC6A6, ITGB5, GGTLC4P, TBX1, PTDSS2, NLGN2, MCIDAS, SPDL1, GLI3, ARF3, SPIRE1, HNRNPK, SIM2, SAMD11, SP1, CLMP, ARHGEF19, GNB3, ATP1B3, RPS2

Transcription factor: HOXC4 (homeobox C4)
